Organism: Homo sapiens
Source: GenCC gene-disease validity submissions

Genes (1):
- RIPK4 (receptor interacting serine/threonine kinase 4): supportive (autosomal recessive, Orphanet) PMID:25098893 PMID:28940926

Disease: CHAND syndrome
Identifier: MONDO:0008959
